Organism: Canis lupus familiaris
Source: Gene Ontology annotations
Aspect: molecular function
Evidence codes: IBA biological aspect of ancestor; IEA electronic annotation

Genes annotated directly (1):
- PAICS: enables, IEA; IBA

GO term: phosphoribosylaminoimidazolesuccinocarboxamide synthase activity
Catalysis of the reaction: 5-amino-1-(5-phospho-D-ribosyl)imidazole-4-carboxylate + L-aspartate + ATP = (2S)-2-[5-amino-1-(5-phospho-beta-D-ribosyl)imidazole-4-carboxamido]succinate + ADP + 2 H+ + phosphate.
Identifier: GO:0004639
Parent terms: is a acid-amino acid ligase activity
